Hair Color
Homo sapiens, Harmonizome dataset dbGAP Gene-Trait Associations

Color of hair or fur. (Experimental Factor Ontology, EFO_0003924)

Set type: trait
Association: gene-trait associations curated from genetic association studies
Measurement: genetic association by data aggregation from genome-wide association and other genetic association studies

Genes (11):
- MC1R (melanocortin 1 receptor)
- IRF4 (interferon regulatory factor 4)
- HERC2 (HECT and RLD domain containing E3 ubiquitin protein ligase 2)
- FANCA (FA complementation group A)
- TPCN2 (two pore segment channel 2)
- OCA2 (OCA2 melanosomal transmembrane protein)
- CDK10 (cyclin dependent kinase 10)
- SLC45A2 (solute carrier family 45 member 2)
- CDK5RAP1 (CDK5RAP1 mitochondrial tRNA methylthiotransferase)
- EXOC2 (exocyst complex component 2)
- KIRREL3 (kirre like nephrin family adhesion molecule 3)
